Organism: Homo sapiens
Source: Gene Ontology annotations
Aspect: cellular component
Evidence codes: IEA electronic annotation

Genes annotated directly (1):
- CD74 (CD74 molecule): part of, IEA

GO term: NOS2-CD74 complex
A protein complex comprising nitric oxide synthase 2 and CD74. This stable complex formation is thought to prevent CD74 degradation by caspases.
Identifier: GO:0035693
Parent terms: is a protein-containing complex
